# positive regulation of telomere maintenance in response to DNA damage (GO:1904507)

Organism: Mus musculus
Source: miEAA, GO Annotations indirect mature

microRNAs (13):
mmu-miR-223-3p, mmu-miR-377-3p, mmu-miR-21a-5p, mmu-miR-495-3p, mmu-miR-5106, mmu-miR-190a-5p, mmu-miR-1192, mmu-miR-17-5p, mmu-miR-425-5p, mmu-miR-342-3p, mmu-miR-29c-3p, mmu-miR-340-5p, mmu-miR-3965
